Organism: Homo sapiens
Source: Human Phenotype Ontology gene annotations

Genes with this phenotype in their diseases (1):
- OXCT1 (3-oxoacid CoA-transferase 1): succinyl-CoA:3-ketoacid CoA transferase deficiency (OMIM:245050)

Phenotype: Decreased Succinyl-CoA 3-ketoacid CoA transferase activity
Decreased activity of the enzyme succinyl-CoA 3-ketoacid CoA transferase.
Identifier: HP:4000162
Synonyms: SCOT activity low in fibroblasts
Parent terms: is a Abnormal circulating enzyme concentration or activity
